D-ribulose-phosphate 3-epimerase activity
Dictyostelium discoideum, Gene Ontology annotations

Catalysis of the reaction: D-ribulose 5-phosphate = D-xylulose 5-phosphate.

Identifier: GO:0004750
Parent terms: is a racemase and epimerase activity, acting on carbohydrates and derivatives
Aspect: molecular function
Evidence codes: IBA biological aspect of ancestor; IEA electronic annotation; ISS sequence or structural similarity

Genes annotated directly (1):
- rpe (ribulose phosphate 3-epimerase): enables, IEA; ISS; IBA
